Organism: Homo sapiens
Source: Probes & Drugs

Targets (7):
- KMT2A (lysine methyltransferase 2A): biochemical pActivity 4.95
- MEN1 (menin 1): biochemical pActivity 4.4
- NCOA1 (nuclear receptor coactivator 1): cellular pActivity 5.31
- NCOA3 (nuclear receptor coactivator 3): cellular pActivity 5.36
- RORC (RAR related orphan receptor C): biochemical pActivity 4.97
- SKA: biochemical pActivity 5.29
- UL48: cellular pActivity 5.31

Compound: PD232401
